# nucleotide-excision repair, DNA damage recognition

Organism: Macaca mulatta
Source: Gene Ontology annotations
Aspect: biological process
Evidence codes: IBA biological aspect of ancestor

The identification of lesions in DNA, such as pyrimidine-dimers, intrastrand cross-links, and bulky adducts. The wide range of substrate specificity suggests the repair complex recognizes distortions in the DNA helix.

Genes annotated directly (1):
- XPA (XPA, DNA damage recognition and repair factor): involved in, IBA

Identifier: GO:0000715
Parent terms: is a chromosome organization; part of nucleotide-excision repair
